Organism: Homo sapiens
Source: Harmonizome dataset DISEASES Text-mining Gene-Disease Association Evidence Scores
Set type: disease
Association: gene-disease associations from automated text-mining of biomedical literature
Measurement: association by text-mining

Genes (669):
CSF3, CSF2, CD4, CDAN1, TOP1, CSF3R, HAX1, IL3, CD34, TPMT, ELANE, G6PC3, UGT1A1, SLC37A4, GIMAP5, IFNA1, GFI1, C5AR1, ALB, CRP, ERBB2, IL2, TAFAZZIN, UGT1A6, ITGAM,
GOT1, B3GAT1, IFNA2, CD177, GOT2, TYMS, MPO, CD19, ALPG, ALPP, ALPL, KLK3, TNF, DPYD, EGFR, IL7, SBDS, CD52, TXNL1, NCAM1, THPO, CD79A, JPT1, G6PC1, MBTPS1,
NKX6-2, IL6, WAS, AP3B1, ADA, VPS13B, USB1, F2, LCK, TRIM37, IL1B, ITGAL, F3, FCGR3B, SLC35A2, MTOR, ABCB1, CXCR4, CXCL8, CD40LG, LTF, S1PR1, CD33, CYP3A4, CD5,
MGP, B2M, FASLG, CP, DLL1, CYCS, IFNG, CDH3, IL11, UGT1A7, CDA, UGT1A9, FOXP3, IL7R, DHFR, IFNB1, PIGA, IL1A, ASRGL1, LYZ, KRAS, ABCC2, PFN2, ITPA, RAG1,
PNP, ACKR5, NRAS, FCGR3A, FUT4, DOCK8, CYP2C8, PCLAF, IL2RA, POMC, FTL, FTH1, ANXA5, CABIN1, HRAS, FLT3, HLA-C, ERCC1, DCK, CD7, SELL, NDUFS4, HLA-DQB1, ESR1, EPO,
UGT1A8, CD69, UGT1A3, HTR3A, SPHK2, MMP8, VPS45, NDUFS7, TYMP, NAAA, ERCC2, PIDD1, UGT1A10, RAG2, CD44, UGT1A5, UGT1A4, MLX, SLCO1B1, PPP4C, PLK1, LEF1, AURKB, DCT, HCLS1,
GART, MAEA, HP, GGT1, AK2, HPR, GFI1B, CYGB, SOD2, BBX, CXCL12, RGMA, IGLV2-14, PRTN3, GUSB, CD38, IKZF3, JAK2, CAT, TNFRSF1B, TPRG1L, CD27, S1PR5, ICAM1, CD22,
CLTB, TF, GIMAP1, IL1RN, SLC5A7, EXOC6B, BOC, TRAC, XRCC1, JAK3, RAB3D, SEPTIN1, ACE, UGT2B7, IMPDH2, POLK, DNAJA1, SIX3, SRI, VEGFA, TFRC, PPIG, JAGN1, IL21, IL10,
TNFRSF1A, CXCL10, XRCC3, HLA-DRB1, DNMT3B, IL2RG, SERPINC1, MTX2, CYP2C9, SLC28A1, GCNA, WEE1, FCGR1A, MPL, STAT3, RARS1, IL6R, KNG1, CD55, TP53, IFNA21, GSTP1, IFNA17, SYK, OR4F29,
CYP2C19, RRM1, KIF16B, GIMAP4, GSTM1, ABCG2, CCL3, CR1, ACP3, SLCO1B3, ATP6V0E2, CARD9, PGR, MTHFR, SERPINB3, ITGAE, BTK, MX2, MAGT1, RAB27A, PRF1, UNC119, GATA2, ZC3H12D, TLR9,
IL4, TTC7A, DNAJC11, AFP, CD40, AKT1, DKKL1, HDAC9, SLC44A2, PIK3C2A, IGLV2-8, CCL2, FAM20C, DNTT, KIF11, TLR7, HLA-B, IGLL5, CCR7, C3, IL15, CACNA2D4, KITLG, C8orf34, ZC3H18,
SRRD, TNFSF13B, GRHL1, PPARGC1B, APOLD1, CASP3, ANKRD11, ARL5C, NHEJ1, OR2Y1, PLSCR4, CD59, CTLA4, SELP, F8, ZNF135, HRH2, GZMB, MYSM1, IGLV3-10, PTPRC, PMEL, OAT, ITGB3, DAND5,
TRIM21, SLC19A1, ZNF638, ALK, FXYD5, BCL2, CR2, TGFB1, STAT5B, INS, FCGR2A, SLC29A1, LYST, SRC, CXCR2, CYP1A2, GSTA1, STAT1, GIMAP8, TNFSF10, HBA2, IGHV3-13, TLR4, FCN3, NBL1,
HLA-A, UMPS, NUDT15, ANKS1A, C4A, PPP2R3B, TCN2, RDH11, MAPK10, GGH, CFH, FYN, CD3G, CEACAM8, REL, GGT2P, SELE, MASP2, BTC, DCTD, SLC37A2, ABCC1, CD63, GIMAP7, BKGD,
MINK1, CEBPE, CAMP, FN1, MGAM, EMC3, GSTT4, GSTT1, MTX3, RER1, PLSCR3, CTSG, NDUFAB1, CD80, LAT, HNF4A, SLC28A2, IGF1R, DECR1, PBK, IFNA7, BCL2L1, ZMAT3, PAXBP1, FCN2,
MGMT, ZNF467, PLOD1, SPNS2, FCN1, NAT2, BAX, SRGN, IGF1, TFEC, PARP1, VAPA, ACTG1, GIMAP6, FBXL20, CTDSP2, STAT5A, STX8, OR10R2, IRX2, ATMIN, CCL21, HBA1, DSC3, NDUFS3,
CDC42, PPBP, CCR5, MATK, DXO, CUTA, RUNX1, TOP2B, PIK3CD, AHCY, CSN1S1, CASP8, IL17RA, NPHS1, OLA1, MBL2, ITGA4, SLC37A3, IZUMO1R, POLR1C, TREM1, DHODH, CSF2RA, IMPDH1, MYLIP,
PGRMC1, TSPO, GSTA3, GSTA2, GSTA4, CYP2A6, BPI, POR, CD8A, DCXR, CBL, MMP9, GTPBP6, IFNAR2, PF4, SH2D1A, LBP, GNG8, AOX1, DCAF5, ITGA2B, CES1P1, DCLRE1C, LCLAT1, KNL1,
LLGL2, SLC37A1, DNM2, LPO, UNC13D, KLK7, KCNAB2, GADD45G, FCGR2C, NKTR, PDZRN3, TBPL1, CD86, HOXA9, BCL2L11, CHIT1, CDR1, MET, LAMTOR2, KRT83, LTA, CD24, EP400, CYP2D7, ATP12A,
UHMK1, ATP4A, ZFPM1, H3-7, DNMBP, CPN1, RBM25, CYP2D6, PTGS2, H3-3B, H3-3A, GSTM2, GBA1, CD1C, NCAM2, ACOT13, BRCA1, ACKR1, SBK1, SLC35B2, MYD88, GAN, PHF20, TCN1, HPRT1,
EVL, GPX1, CD276, IGLV9-49, NOL3, LIG4, APP, CCND1, DLG2, COL18A1, ATM, CREM, FBLIM1, HIVEP3, RAC2, PSMA7, PTEN, SORD, HOXD13, LILRA4, PDGFRA, IL5, GPX5, ACD, MMUT,
GPX4, IGF2, TAF12, PC, VCAM1, BHLHE41, PRRC2A, BCL6, CLU, UROS, DYNLT4, SEPTIN8, FANCL, NLK, CISH, SPIC, FGF7, TUBB1, SEPTIN14, ARPC3, PLCB1, GCDH, TDP1, VGF, GALNT14,
OR10T2, ABCB10, SLC17A5, CELA1, PIK3R4, FLT1, IGFBP3, NIN, SLC5A5, SEZ6L2, RECQL4, SETBP1, BLVRB, SEPTIN10, SERINC5, SIGLEC9, IGLV6-57, CNTN5, PLCB4, CHEK1, AOAH, ADA2, ARHGDIB, LRBA, AFF2,
LCP2, CORO1A, S1PR3, ALYREF, CD46, PGM3, CHD7, SLC20A1, TCIRG1, SLC45A2, LYN, AGAP3, DEXI, MDC1, SELENOK, ARHGDIA, NAMPT, VILL, NLRP5, AACS, SERPINB1, SOCS3, NR0B2, SUZ12, ONECUT1,
IRGM, KLF2, HCK, YIPF2, SPHK1, WWP2, TNFRSF13C, TLE4, CCL5, MAP2K3, PASK, OR3A1, NPY, THY1, CEBPB, LAIR1, MCF2, IL18, PGA3, PGA4, TPH1, NELFCD, FBXW7, TPP2, XPR1,
PAK2, PEX10, MAGEE1, GSK3B, IFNGR1, MEIS1, SULT2B1, BANF1, TM4SF1, IL12B, TRIM28, PER1, YWHAQ, PRKN, CSF1, BIRC5, EP300, PER3, ATG3, ZBTB16, SLPI, C8B, SIRT6, FCER1G, HLA-DQB3,
SIRT1, MARK1, GAS7, ATAD3C, SLC75A1, PPCS, LRRC4C, KLRA1P, CHRFAM7A, TTC12, ATP2A2, IFNA5, VAV1, PBX1, CCL17, FANCB, ACSM2A, KLRG1, TNS3

Gene set: leukopenia
decrease in no. of leukocytes (Experimental Factor Ontology, EFO_0004233)
